Organism: Homo sapiens
Source: TransmiR v3, ChIP-seq

Level 1: binding at a predicted promoter (108):
hsa-mir-10396a hsa-mir-10401 hsa-mir-107 hsa-mir-12119 hsa-mir-12136 hsa-mir-1231 hsa-mir-1234 hsa-mir-1284 hsa-mir-1290 hsa-mir-1296 hsa-mir-1302-10 hsa-mir-1302-8 hsa-mir-141 hsa-mir-151a hsa-mir-153-1 hsa-mir-1825 hsa-mir-1976 hsa-mir-200c hsa-mir-223 hsa-mir-23a hsa-mir-24-2 hsa-mir-2467 hsa-mir-26a-1 hsa-mir-27a hsa-mir-30b
hsa-mir-30d hsa-mir-3124 hsa-mir-3128 hsa-mir-3150b hsa-mir-3190 hsa-mir-3193 hsa-mir-320b-2 hsa-mir-3605 hsa-mir-3614 hsa-mir-3648-1 hsa-mir-3648-2 hsa-mir-3649 hsa-mir-3657 hsa-mir-3667 hsa-mir-3714 hsa-mir-3919 hsa-mir-3925 hsa-mir-3926-1 hsa-mir-3978 hsa-mir-4270 hsa-mir-4276 hsa-mir-4285 hsa-mir-4304 hsa-mir-4420 hsa-mir-4425
hsa-mir-4437 hsa-mir-4439 hsa-mir-4440 hsa-mir-4441 hsa-mir-4444-1 hsa-mir-4457 hsa-mir-4485 hsa-mir-4503 hsa-mir-4513 hsa-mir-4518 hsa-mir-4638 hsa-mir-4660 hsa-mir-4669 hsa-mir-4675 hsa-mir-4695 hsa-mir-4696 hsa-mir-4712 hsa-mir-4728 hsa-mir-4746 hsa-mir-4747 hsa-mir-4755 hsa-mir-4785 hsa-mir-4793 hsa-mir-486-1 hsa-mir-5004
hsa-mir-5010 hsa-mir-5087 hsa-mir-5093 hsa-mir-5188 hsa-mir-5191 hsa-mir-5193 hsa-mir-5196 hsa-mir-548at hsa-mir-548ay hsa-mir-5584 hsa-mir-5696 hsa-mir-597 hsa-mir-6084 hsa-mir-626 hsa-mir-646 hsa-mir-6514 hsa-mir-652 hsa-mir-661 hsa-mir-6724-1 hsa-mir-6724-2 hsa-mir-6724-3 hsa-mir-6738 hsa-mir-6853 hsa-mir-6859-2 hsa-mir-6880
hsa-mir-7-3 hsa-mir-7161 hsa-mir-7845 hsa-mir-7850 hsa-mir-7855 hsa-mir-8072 hsa-mir-885 hsa-mir-9-3

Level 2: binding at a promoter supported by high-throughput data (53):
hsa-mir-6877, hsa-mir-6730, hsa-mir-762, hsa-mir-5001, hsa-mir-6846, hsa-mir-2355, hsa-mir-6802, hsa-mir-6793, hsa-mir-6866, hsa-mir-6849, hsa-mir-6719, hsa-mir-6752, hsa-mir-6803, hsa-mir-3157, hsa-mir-6759, hsa-mir-5000, hsa-mir-4721, hsa-mir-1278, hsa-mir-5094, hsa-mir-6804, hsa-mir-6895, hsa-mir-3121, hsa-mir-3163, hsa-mir-6878, hsa-mir-6816,
hsa-mir-4707, hsa-mir-6739, hsa-mir-6894, hsa-mir-29a, hsa-mir-638, hsa-mir-6766, hsa-mir-877, hsa-mir-2909, hsa-mir-499a, hsa-mir-4295, hsa-mir-7160, hsa-mir-129-1, hsa-mir-6835, hsa-mir-6859-3, hsa-mir-324, hsa-mir-939, hsa-mir-5009, hsa-mir-548aw, hsa-mir-5089, hsa-mir-943, hsa-mir-937, hsa-mir-4727, hsa-mir-29b-1, hsa-mir-548d-1, hsa-mir-1248,
hsa-mir-4506, hsa-mir-3192, hsa-mir-4748

Transcription factor: MEF2D (myocyte enhancer factor 2D)
